# phosphatidylcholine phospholipase C activity

Organism: Canis lupus familiaris
Source: Gene Ontology annotations
Aspect: molecular function
Evidence codes: IEA electronic annotation

Catalysis of the reaction: a 1,2-diacyl-sn-glycero-3-phosphocholine + H2O = a 1,2-diacyl-sn-glycerol + H+ + phosphocholine.

Genes annotated directly (1):
- SMPD1 (sphingomyelin phosphodiesterase 1): enables, IEA

Identifier: GO:0034480
Synonyms: phosphatidylcholine phospholipase C-type activity; phospholipase C, acting on phosphatidylcholine
Parent terms: is a C-type glycerophospholipase activity
